negative regulation of superoxide anion generation
Rattus norvegicus, Gene Ontology annotations

Any process that stops, prevents, or reduces the frequency, rate or extent of enzymatic generation of superoxide by a cell.

Identifier: GO:0032929
Synonyms: down regulation of superoxide release; down-regulation of superoxide release; downregulation of superoxide release; negative regulation of superoxide release
Parent terms: is a regulation of superoxide anion generation; is a negative regulation of reactive oxygen species metabolic process
Regulates: negatively regulates superoxide anion generation
Aspect: biological process
Evidence codes: IDA direct assay; IMP mutant phenotype; ISO sequence orthology

Genes annotated directly (4):
- Crp (C-reactive protein): involved in, IDA PMID:9767445
- Acp5 (acid phosphatase 5, tartrate resistant): acts upstream of or within, ISO
- Pon3 (paraoxonase 3): involved in, ISO
- Akt1 (AKT serine/threonine kinase 1): involved in, IMP PMID:24601882
